Organism: Mus musculus
Source: Gene Ontology annotations
Aspect: cellular component
Evidence codes: IBA biological aspect of ancestor; IDA direct assay; IEA electronic annotation; ISO sequence orthology; ISS sequence or structural similarity; NAS non-traceable author statement

Genes annotated directly (18):
- Baz1b (bromodomain adjacent to zinc finger domain, 1B): colocalizes with, IEA; ISO
- Carm1 (coactivator-associated arginine methyltransferase 1): is active in, ISS; ISO
- Eme1 (essential meiotic structure-specific endonuclease 1): located in, NAS PMID:18413719
- Eme2 (essential meiotic structure-specific endonuclease subunit 2): is active in, IEA; ISO | located in, NAS PMID:17289582
- Etaa1 (Ewing tumor-associated antigen 1): is active in, IBA | located in, ISS; IEA; ISO
- Hltf (helicase-like transcription factor): located in, ISS; IEA; ISO
- Mcm10 (minichromosome maintenance 10 replication initiation factor): is active in, IBA
- Mms22l (MMS22-like, DNA repair protein): is active in, IBA; ISO | located in, ISS; IEA; ISO
- Mus81 (MUS81 structure-specific endonuclease subunit): is active in, IEA; ISO | located in, NAS PMID:17289582; NAS PMID:18413719; IEA
- Parp1 (poly (ADP-ribose) polymerase family, member 1): is active in, ISS; ISO
- Rev1 (REV1, DNA directed polymerase): located in, IDA PMID:16857592; IDA PMID:16982685; IEA; ISO
- Smarca5 (SNF2 related chromatin remodeling ATPase 5): colocalizes with, IEA; ISO
- Smarcal1 (SNF2 related chromatin remodeling ATPase like 1): is active in, IBA
- Tonsl (tonsoku-like, DNA repair protein): is active in, IBA; ISO | located in, ISS; ISO
- Trex1 (three prime repair exonuclease 1): located in, IDA PMID:18045533
- Wdhd1 (WD repeat and HMG-box DNA binding protein 1): is active in, IBA
- Zmiz2 (zinc finger, MIZ-type containing 2): located in, ISS; IEA; ISO
- Zranb3 (zinc finger, RAN-binding domain containing 3): is active in, IBA | located in, ISS; IEA; ISO

Genes annotated directly: located in, IEA; ISO (4):
- Pcna (proliferating cell nuclear antigen)
- Rad51c (RAD51 paralog C)
- Smarcad1 (SNF2 related chromatin remodeling ATPase with DExD box 1)
- Xrcc3 (X-ray repair complementing 3)

Complexes and other annotated entities (2):
- MUS81-EME1 structure-specific endonuclease complex: located in, NAS PMID:18413719
- MUS81-EME2 structure-specific endonuclease complex: located in, NAS PMID:17289582

Further genes annotated to more specific terms (23):
- Bcas2 (BCAS2 pre-mRNA processing factor)
- Cdc5l (cell division cycle 5-like)
- Cdc5lrt8 (cell division cycle 5 like, retrotransposed 8)
- Cdc5lrt9 (cell division cycle 5 like, retrotransposed 9)
- E2f6 (E2F transcription factor 6)
- Ercc5 (excision repair cross-complementing rodent repair deficiency, complementation group 5)
- Helb (helicase (DNA) B)
- Plrg1 (pleiotropic regulator 1)
- Pola1 (polymerase (DNA directed), alpha 1)
- Pola2 (polymerase (DNA directed), alpha 2)
- Pold1 (polymerase (DNA directed), delta 1, catalytic subunit)
- Pold2 (polymerase (DNA directed), delta 2, regulatory subunit)
- Pold3 (polymerase (DNA-directed), delta 3, accessory subunit)
- Pold4 (polymerase (DNA-directed), delta 4)
- Prim1 (DNA primase, p49 subunit)
- Prim2 (DNA primase, p58 subunit)
- Prpf19 (pre-mRNA processing factor 19)
- Rpa1 (replication protein A1)
- Rpa2 (replication protein A2)
- Rpa3 (replication protein A3)
- Timeless (timeless circadian clock 1)
- Tipin (timeless interacting protein)
- Xpa (xeroderma pigmentosum, complementation group A)

GO term: nuclear replication fork
The Y-shaped region of a nuclear replicating DNA molecule, resulting from the separation of the DNA strands and in which the synthesis of new strands takes place. Also includes associated protein complexes.
Identifier: GO:0043596
Parent terms: is a replication fork; part of nuclear chromosome
Child terms with annotated genes: replication fork protection complex (2); nuclear replisome (23)
